Gene list: PMC10333092-aging-15-204811-s005.xlsx-Sheet 1-Supplementary Table 4 Distribution Characteristics Of 400 Genes Co-Expressed With SP100 Family SP100
Species: Homo sapiens
Database: Enrichr library Rummagene transcription factors
Study: PMC10333092
Set type: gene sets mined from supplementary tables of open-access papers
Resource: https://rummagene.com/

Genes (24):
- OASL (2'-5'-oligoadenylate synthetase like)
- NLRC5 (NLR family CARD domain containing 5)
- MYD88 (MYD88 innate immune signal transduction adaptor)
- CRLF3 (cytokine receptor like factor 3)
- PLSCR1 (phospholipid scramblase 1)
- DTX3L (deltex E3 ubiquitin ligase 3L)
- ANXA8L1 (annexin A8 like 1)
- PARP12 (poly(ADP-ribose) polymerase family member 12)
- RAD51B (RAD51 paralog B)
- LY75 (lymphocyte antigen 75)
- LY75-CD302 (LY75-CD302 readthrough)
- TEC (tec protein tyrosine kinase)
- STAT2 (signal transducer and activator of transcription 2)
- PARP8 (poly(ADP-ribose) polymerase family member 8)
- CFLAR (CASP8 and FADD like apoptosis regulator)
- RAP2C (RAP2C, member of RAS oncogene family)
- RESF1 (retroelement silencing factor 1)
- HELZ2 (helicase with zinc finger 2)
- SPATS2L (spermatogenesis associated serine rich 2 like)
- CASP4 (caspase 4)
- MAT2B (methionine adenosyltransferase 2 non-catalytic beta subunit)
- ANXA8 (annexin A8)
- RNF213 (ring finger protein 213)
- CASP5 (caspase 5)
